acetyl-CoA carboxylase complex
Saccharomyces cerevisiae S288C, Gene Ontology annotations

A protein complex that catalyzes the first step in long-chain fatty acid biosynthesis. For example, in E. coli the complex is heterohexameric and composed of biotin carbonyl carrier protein, biotin carboxylase and the acetate CoA-transferase complex.

Identifier: GO:0009317
Synonyms: ACCase complex
Parent terms: is a catalytic complex; part of cytoplasm
Aspect: cellular component
Evidence codes: IMP mutant phenotype

Genes annotated directly (1):
- ACC1 (acetyl-CoA carboxylase ACC1): part of, IMP PMID:15341732
